Conventional dendritic cell 2(cDC2), Kidney
Mus musculus, CellMarker 2.0

Papers: Kidney dendritic cells: fundamental biology and functional roles in health and disease. Nature reviews. Nephrology 2020 (PMID 32372062)
Tissue: Kidney
Condition: normal

Marker genes (7):
- Clec4a4 (C-type lectin domain family 4, member a4): review (PMID 32372062)
- Cx3cr1 (C-X3-C motif chemokine receptor 1): review (PMID 32372062)
- Dpp4 (dipeptidylpeptidase 4): review (PMID 32372062)
- Irf4 (interferon regulatory factor 4): review (PMID 32372062)
- Itgam (integrin alpha M): review (PMID 32372062)
- Itgax (integrin alpha X): review (PMID 32372062)
- MHC class II: review (PMID 32372062)
